Organism: Homo sapiens
Source: Harmonizome dataset PFOCR Pathway Figure Associations 2023
Set type: pathway

Genes (14):
TLR2, IRAK2, TIRAP, TRAF6, IRAK1, IRF3, IRAK4, TLR4, TLR6, TLR7, MYD88, TLR9, TLR1, TOLLIP

Gene set: PMC2856775__F1a
Convergence of Pathways in TLR and IL-1R SignalingUpon activation, the IL-1 receptor dimerized with the IL-1 receptor accessory protein (Pathway Figure Optical Character Recognition, )
Study: PMC2856775
Link: https://pfocr.wikipathways.org/figures/PMC2856775__F1a.html
